TP53 Regulates Transcription of DNA Repair Genes
Rattus norvegicus, Reactome, Enrichment Map gene sets

Identifier: R-RNO-6796648.1
Note: members projected from human orthologs

Genes (47):
Polr2c, Gtf2h5, Ccnh, Nelfb, Ctdp1, Mnat1, Gtf2h1, Polr2i, Cdk13, LOC120097531, Supt16h, Tcea1, Ccnt1, Eloa-ps1, LOC120098305, Eloa-ps3, Supt5h, Polr2g, Ssrp1, Ercc2, Polr2f, Cdk7, Nelfa, Ercc3, Eloa2l,
Polr2b, Gtf2h3, Polr2j, Ccnk, Nelfcd, Eloa, Polr2a, Ell, LOC120097457, AC109542.1, Nelfe, Eloc, Cdk9, Gtf2f2, Cdk12, Polr2d, Gtf2f1, Elob, Gtf2h2, Supt4h1, Polr2e, Ccnt2
